methionine synthase activity
Homo sapiens, Gene Ontology annotations

Catalysis of the reaction: (6S)-5-methyl-5,6,7,8-tetrahydrofolate + L-homocysteine = (6S)-5,6,7,8-tetrahydrofolate + L-methionine.

Identifier: GO:0008705
Synonyms: 5-methyltetrahydrofolate-homocysteine S-methyltransferase activity; cobalamin-dependent methionine synthase activity
Parent terms: is a S-methyltransferase activity
Aspect: molecular function
Evidence codes: EXP inferred from experiment; IBA biological aspect of ancestor; IDA direct assay; IEA electronic annotation; IMP mutant phenotype; TAS traceable author statement

Genes annotated directly (1):
- MTR (5-methyltetrahydrofolate-homocysteine methyltransferase): enables, IDA PMID:16769880; EXP PMID:17288554; IMP PMID:23825108; TAS; 2 more
